GO term: regulation of B cell apoptotic process
Species: Homo sapiens
Database: Gene Ontology annotations
Description: Any process that modulates the frequency, rate, or extent of B cell apoptotic process.
Identifier: GO:0002902
Parent terms: is a regulation of lymphocyte apoptotic process
Regulates: regulates B cell apoptotic process
Child terms with annotated genes: negative regulation of B cell apoptotic process (11); positive regulation of B cell apoptotic process (2); regulation of mature B cell apoptotic process (3)
Aspect: biological process
Evidence codes: TAS traceable author statement

Genes annotated directly (1):
- BTK (Bruton tyrosine kinase): involved in, TAS PMID:19290921

Further genes annotated to more specific terms (13):
AURKB NOC2L IL2 IL10 ORMDL3 IRS2 BCL10 CD74 MIR17HG FOXP1 FNIP1 MIF BCL6
